# BMP signaling pathway (GO:0030509)

Organism: Caenorhabditis elegans
Source: WormEnrichr library GO Biological Process GeneRIF
Set type: genes linked to the term through PubMed papers that mention both

Genes (16):
- crim-1 (Cysteine-rich motor neuron 1 protein;Cysteine-rich motor neuron 1 protein-like)
- daf-16 (Forkhead box protein O)
- daf-4 (Cell surface receptor daf-4;Serine/threonine-protein kinase receptor;receptor protein serine/threonine kinase)
- dbl-1 (Protein dbl-1)
- dpy-17 (Cuticle collagen dpy-17)
- drag-1 (Repulsive guidance molecule B homolog drag-1)
- lon-2 (LONg)
- mua-3 (Transmembrane cell adhesion receptor mua-3)
- ncx-9 (Mitochondrial sodium/calcium exchanger protein)
- sma-10 (Leucine-rich repeats and immunoglobulin-like domains protein sma-10)
- sma-6 (Serine/threonine-protein kinase receptor sma-6)
- sma-9 (Transcription factor sma-9)
- sup-17 (Disintegrin and metalloproteinase domain-containing protein 10 homolog)
- tsp-12 (Tetraspanin-12)
- tsp-14 (Tetraspanin-14)
- unc-40 (Netrin receptor unc-40)
